# smad protein complex

Organism: Homo sapiens
Source: Harmonizome dataset COMPARTMENTS Text-mining Protein Localization Evidence Scores
Set type: cellular component
Association: protein-cellular component associations from automated text-mining of biomedical literature
Measurement: association by text-mining

A protein complex that consists of SMAD proteins; may be homomeric or heteromeric. (Gene Ontology, GO_0071141)

Genes (172):
SMAD4, SMAD2, SMAD3, TGFB1, SMAD7, SMAD5, SMAD6, SMAD9, TGFBR1, TGFBR2, SKI, BMP2, FOXH1, SMURF2, ACVR1B, BMP4, ZFYVE9, SMURF1, ACVR2A, BMPR1A, ACVR1C, SKOR2, BMP7, SAMD3, SERPINE1,
BMPR2, NOG, MYO18A, FSHB, ZEB2, CCN2, CDKN1A, ACVR1, KLF14, FST, JUN, FSTL3, ALK, E2F4, EID2, HOXC8, LGALS4, MAPK14, TGFB2, JUNB, SMAD1, RUNX2, SAMD1, SLC25A5, CHRD,
FOXE3, SPTSSB, GTPBP2, CREBBP, MAP3K7, TGFBRAP1, TDP2, FOSB, ID1, DDX53, COL1A2, BMP6, OVOL1, MSTN, BAMBI, HIVEP1, AMHR2, PPM1A, ID2, SP1, GADD45B, SKOR1, MARK3, OLIG1, MAPK11,
ENG, JUND, ZEB1, CDC42EP3, PRKN, FN1, BMP3, MARK2, RNF111, GNA13, MIR21, SNW1, FOXL1, GDF2, MTMR4, TFE3, ECSIT, BMP10, MT3, LEMD3, RYK, DLX4, ACVRL1, CCN1, NKX2-5,
SNIP1, RBPMS, TOB2, GDF6, MXD1, AMH, CDH1, ERF, LOXL4, PMEPA1, TRIM33, ZFYVE16, G3BP2, IGSF1, PIAS4, ZBTB17, TIE1, GDF10, HJV, BGLAP, FOS, DROSHA, HIVEP2, HOXA11, SKIL,
FOXL2, GATA2, VDR, TFR2, ADGRG2, CNN3, MMP10, HAMP, LPAR4, AKT1, ZMIZ1, NEDD4L, ITGB8, ITGB6, ACVR2B, RNF6, PLG, RGMA, EPS15L1, CREB1, FOXE1, CPSF3, IPO7, KLK7, RPL26L1,
MAP2K6, TLE4, PTHLH, OTX1, FOXF1, ALPG, EMX2, ALPL, ALPP, HOXA13, TOB1, LPAR1, MYOG, CDKN2B, MMP12, KDR, CDKN1B, MMP3, NKX2-1, TIMP1, APOC3, BCL2L11
